Organism: Homo sapiens
Source: DSigDB
Evidence: ChEMBL activity

Targets (2):
- EHMT2 (euchromatic histone lysine methyltransferase 2): Potency 7943.3 nM; Potency 3548.1 nM
- HPGD (15-hydroxyprostaglandin dehydrogenase): Potency 35481.3 nM

Compound: danthron
